C19H28O3 (HMDB03956)
Homo sapiens, Enrichr library HMDB Metabolites

Set type: enzymes and proteins linked to a metabolite
Resource: http://www.hmdb.ca/downloads

Genes (23):
- CYP19A1 (cytochrome P450 family 19 subfamily A member 1)
- CYP2C19 (cytochrome P450 family 2 subfamily C member 19)
- CYP2B6 (cytochrome P450 family 2 subfamily B member 6)
- CYP2J2 (cytochrome P450 family 2 subfamily J member 2)
- CYP2A7 (cytochrome P450 family 2 subfamily A member 7)
- CYP2C8 (cytochrome P450 family 2 subfamily C member 8)
- CYP2A6 (cytochrome P450 family 2 subfamily A member 6)
- CYP3A5 (cytochrome P450 family 3 subfamily A member 5)
- CYP2S1 (cytochrome P450 family 2 subfamily S member 1)
- CYP1B1 (cytochrome P450 family 1 subfamily B member 1)
- CYP3A43 (cytochrome P450 family 3 subfamily A member 43)
- CYP1A2 (cytochrome P450 family 1 subfamily A member 2)
- CYP2D6 (cytochrome P450 family 2 subfamily D member 6 (gene/pseudogene))
- CYP4B1 (cytochrome P450 family 4 subfamily B member 1)
- CYP4X1 (cytochrome P450 family 4 subfamily X member 1)
- CYP1A1 (cytochrome P450 family 1 subfamily A member 1)
- CYP3A4 (cytochrome P450 family 3 subfamily A member 4)
- CYP4Z1 (cytochrome P450 family 4 subfamily Z member 1)
- CYP2A13 (cytochrome P450 family 2 subfamily A member 13)
- CYP2E1 (cytochrome P450 family 2 subfamily E member 1)
- CYP3A7 (cytochrome P450 family 3 subfamily A member 7)
- CYP2F1 (cytochrome P450 family 2 subfamily F member 1)
- CYP2C9 (cytochrome P450 family 2 subfamily C member 9)
